AFG1L (Homo sapiens): relations recorded in curated interaction databases

AFG1L interacts with APEX1 (BIND) [PMID 15674341]; ATF2 (BIND) [PMID 15546613]; BANP (IntAct/BioGRID) [PMID 25416956]; C1QBP (BioGRID) [PMID 27499296]; CHCHD2 (BioGRID) [PMID 27499296]; CIDEB (IntAct/BioGRID) [PMID 32296183]; CTNNB1 (BIND) [PMID 15735679]; DDAH1 (BioGRID) [PMID 27499296]; DDX39A (BioGRID) [PMID 32393512]; DDX5 (BIND) [PMID 15660129]; E2F1 (BIND) [PMID 11799066, 11799067]; E2F4 (BIND) [PMID 11799066, 11799067, 15525513, 15782160]; ECH1 (BioGRID) [PMID 27499296]; EP300 (BIND) [PMID 11314031]; H4C1 (BIND) [PMID 15688035]; H4C11 (BIND) [PMID 15688035]; H4C12 (BIND) [PMID 15688035]; H4C13 (BIND) [PMID 15688035]; H4C14 (BIND) [PMID 15688035]; H4C15 (BIND) [PMID 15688035]; H4C16 (BIND) [PMID 15688035]; H4C2 (BIND) [PMID 15688035]; H4C3 (BIND) [PMID 15688035]; H4C4 (BIND) [PMID 15688035]; H4C5 (BIND) [PMID 15688035].
AFG1L interacts with H4C6 (BIND) [PMID 15688035]; H4C8 (BIND) [PMID 15688035]; H4C9 (BIND) [PMID 15688035]; HDAC1 (BIND) [PMID 15674334]; HSD17B4 (BioGRID) [PMID 35831314]; JUN (BIND) [PMID 15546613]; KDM5A (BIND) [PMID 15949438]; MED1 (BIND) [PMID 15989967]; MED21 (BIND) [PMID 15989967]; MITF (BIND) [PMID 15716956]; MYC (BIND) [PMID 15856024]; NUP43 (BioGRID) [PMID 26912792]; PAX3 (BIND) [PMID 15688035]; PMPCB (BioGRID) [PMID 27499296]; POLR2A (BIND) [PMID 15899964]; POLRMT (BIND) [PMID 16079853]; RB1 (BIND) [PMID 15716956, 15949438]; RBL2 (BIND) [PMID 15525513, 15949438]; RHOBTB1 (BIND) [PMID 15949438]; SMARCA4 (BIND) [PMID 15780937]; SP1 (BIND) [PMID 11314031, 15674334]; SP3 (BIND) [PMID 11314031]; TAF1 (BIND) [PMID 15899964]; TAF4B (BIND) [PMID 15601843]; TP53 (BIND) [PMID 15660129, 15674334, 15856012, 15989967, 16009130].
AFG1L interacts with TP63 (BIND) [PMID 15856012]; TP73 (BIND) [PMID 15856012, 15893728]; WDR13 (BioGRID) [PMID 35831314]; XPNPEP3 (BioGRID) [PMID 27499296]; ZBTB17 (BIND) [PMID 15856024, 16142238].